dolichyl monophosphate biosynthetic process
Mus musculus, Gene Ontology annotations

The chemical reactions and pathways resulting in the formation of dolichyl monophosphate, a phosphorylated dolichol derivative.

Identifier: GO:0043048
Synonyms: dolichyl monophosphate anabolism; dolichyl monophosphate biosynthesis; dolichyl monophosphate formation; dolichyl monophosphate synthesis
Parent terms: is a phospholipid biosynthetic process
Aspect: biological process
Evidence codes: IBA biological aspect of ancestor; IEA electronic annotation; IMP mutant phenotype; ISO sequence orthology; ISS sequence or structural similarity

Genes annotated directly (8):
- Dhdds (dehydrodolichyl diphosphate synthase): involved in, ISS; ISO
- Dhrsx (dehydrogenase/reductase X linked): involved in, ISS; ISO
- Dolk (dolichol kinase): involved in, ISS; IBA; IEA; ISO
- Dpm1 (dolichyl-phosphate mannosyltransferase subunit 1, catalytic): acts upstream of or within, IMP (occurs in T cell) PMID:9535917; ISO | involved in, IEA; ISO
- Dpm2 (dolichyl-phosphate mannosyltransferase subunit 2, regulatory): acts upstream of or within, ISO PMID:9724629 | involved in, ISO
- Dpm3 (dolichyl-phosphate mannosyltransferase polypeptide 3): involved in, IEA; ISO
- Nus1 (NUS1 dehydrodolichyl diphosphate synthase subunit): acts upstream of or within, ISO | involved in, IEA; IBA
- Srd5a3 (steroid 5 alpha-reductase 3): involved in, IEA; IBA; ISO
